Epithelial cell:Kidney
Homo sapiens, Enrichr library CellMarker Augmented 2021

Set type: marker genes of a cell type
Resource: http://biocc.hrbmu.edu.cn/CellMarker/

Genes (15):
CDH1, CTNNB1, VIM, PAX2, CD34, CLDN1, CDH2, TEK, ANPEP, OCLN, KRT18, TJP1, MME, TJP2, EPCAM
